# Large head (disorder)

Organism: Homo sapiens
Source: Enrichr library DisGeNET
Set type: genes associated with a disease
Resource: https://www.disgenet.org

Genes (11):
- ABCC8 (ATP binding cassette subfamily C member 8)
- AKT3 (AKT serine/threonine kinase 3)
- BICD2 (BICD cargo adaptor 2)
- FAM177A1 (family with sequence similarity 177 member A1)
- FIBP (FGF1 intracellular binding protein)
- MLC1 (modulator of VRAC current 1)
- NFIA (nuclear factor I A)
- NSD1 (nuclear receptor binding SET domain protein 1)
- PIK3R2 (phosphoinositide-3-kinase regulatory subunit 2)
- PTEN (phosphatase and tensin homolog)
- TBC1D7 (TBC1 domain family member 7)
